ulk1
Homo sapiens, Harmonizome dataset GeneRIF Biological Term Annotations

unc-51 like autophagy activating kinase 1.  (NCBI Entrez Gene Database, 8408)

Set type: biological term
Association: gene-biological term associations from literature-supported statements describing functions of genes
Measurement: association by literature curation

Genes (26):
AKT1, AMBRA1, ATF4, ATG13, ATG16L1, ATG5, CAMKK2, FUNDC1, GSK3A, GSK3B, KAT5, MTOR, PRKAA1, PRKAB1, PRKAG1, RB1CC1, RPTOR, SDCBP, SQSTM1, STING1, TP53, TRAF6, TRIM5, TSC2, ULK1,
ULK2
